Disease: Smith-Lemli-Opitz syndrome
Species: Rattus norvegicus
Database: Rat Genome Database disease ontology annotations
Description: An autosomal recessive disorder of CHOLESTEROL metabolism. It is caused by a deficiency of 7-dehydrocholesterol reductase, the enzyme that converts 7-dehydrocholesterol to cholesterol, leading to an abnormally low plasma cholesterol. This syndrome is characterized by multiple CONGENITAL ABNORMALITIES, growth deficiency, and INTELLECTUAL DISABILITY.
Identifier: DOID:14692
Synonyms: 7-Dehydrocholesterol Reductase Deficiency; DHCR7-RELATED CONDITION; Hyperotosis Corticalis Generalisata Familiaris; Lethal Acrodysgenital Syndrome; Polydactyly, Sex Reversal, Renal Hypoplasia, And Unilobar Lung; RSH SLO Syndrome
Parent terms: is a steroid inherited metabolic disorder; is a syndrome; is a lipid metabolism disorder; is a Dyslipidemias; is a Multiple Abnormalities
Evidence codes: IEP expression pattern; ISO sequence orthology; ISS sequence or structural similarity

Genes annotated directly (4):
- Ldlr (low density lipoprotein receptor): ISO from ClinVar PMID:10208499
- Clcn1 (chloride voltage-gated channel 1): ISO from ClinVar PMID:12390967
- Dhcr7 (7-dehydrocholesterol reductase): ISO from OMIM; ISO from ClinVar PMID:10405455; ISO PMID:11230174; 3 more
- Pax6 (paired box 6): IEP PMID:10564872
